zaprinast CTD 00000589
Homo sapiens, Enrichr library DSigDB

Set type: genes related to a drug: targets, kinase assay hits, perturbation signatures and literature links
Resource: http://tanlab.ucdenver.edu/DSigDB/DSigDBv1.0/

Genes (14):
- ACE (angiotensin I converting enzyme)
- ALDH1A1 (aldehyde dehydrogenase 1 family member A1)
- ALOX15 (arachidonate 15-lipoxygenase)
- CYP1A2 (cytochrome P450 family 1 subfamily A member 2)
- EHMT2 (euchromatic histone lysine methyltransferase 2)
- GPR35 (G protein-coupled receptor 35)
- HIF1A (hypoxia inducible factor 1 subunit alpha)
- HPGD (15-hydroxyprostaglandin dehydrogenase)
- MAPK1 (mitogen-activated protein kinase 1)
- MAPK3 (mitogen-activated protein kinase 3)
- PDE11A (phosphodiesterase 11A)
- PDE9A (phosphodiesterase 9A)
- USP2 (ubiquitin specific peptidase 2)
- VEGFA (vascular endothelial growth factor A)
